Organism: Mus musculus
Source: Alliance of Genome Resources curated wild-type expression
Aspect: anatomical structure

Genes expressed here (3):
- Dmrtb1 (DMRT-like family B with proline-rich C-terminal, 1): (TS28, RNA in situ) PMID:41630050
- Mef2a (myocyte enhancer factor 2A): (TS28, immunohistochemistry) PMID:9013788
- Trerf1 (transcriptional regulating factor 1): (TS28, RNA in situ) PMID:12556907

Structure: anterior pretectal nucleus
Identifier: EMAPA:37920
Parent terms: is a pretectal nucleus
